Reactome Pathways 2024
Organism: Homo sapiens
Source: Enrichr
Each entry lists genes taking part in a curated pathway.

## H139Hfs13* PPM1K Causes A Mild Variant Of MSUD
Genes: BCKDHA, BCKDHB, DBT, DLD, PPM1K

## HDL Assembly
Genes: A2M, ABCA1, APOA1, BMP1, PRKACA, PRKACB, PRKACG, ZDHHC8

## HDL Clearance
Genes: AMN, APOA1, CUBN, HDLBP, SCARB1

## Highly Sodium Permeable Postsynaptic Acetylcholine Nicotinic Receptors
Genes: CHRNA3, CHRNA4, CHRNB2, CHRNB4, CHRND, CHRNE, CHRNG

## Histidine Catabolism
Genes: AMDHD1, CARNMT1, CARNS1, FTCD, HAL, HDC, HNMT, UROC1

## Hyaluronan Biosynthesis And Export
Genes: ABCC5, CEMIP, HAS1, HAS2, HAS3

## IFNG Signaling Activates MAPKs
Genes: IFNG, IFNGR1, IFNGR2, JAK1, JAK2, MAPK1, MAPK3, RAF1

## IRAK4 Deficiency (TLR5)
Genes: IRAK4, MYD88, TLR10, TLR5, FLIC

## IRF3 Mediated Activation Of Type 1 IFN
Genes: DTX4, IRF3, NLRP4, TBK1, ZBP1

## IRS Activation
Genes: GRB10, INS, INSR, IRS1, IRS2

## IkBA Variant Leads To EDA-ID
Genes: CHUK, IKBKB, IKBKG, NFKB1, NFKB2, NFKBIA, RELA

## Inhibition Of Signaling By Overexpressed EGFR
Genes: AREG, BTC, EGF, EGFR, EPGN, EREG, HBEGF, TGFA

## Insulin-like Growth Factor-2 mRNA Binding Proteins (IGF2BPs IMPs VICKZs) Bind RNA
Genes: ACTB, CD44, H19, IGF2, IGF2BP1, IGF2BP2, IGF2BP3, MYC

## Interleukin-18 Signaling
Genes: ALOX5, IL13, IL18, IL18BP, IL18R1, IL18RAP, IL37, IL4

## Intestinal Absorption
Genes: NPC1L1, DDI2, SLC2A2, SLC2A5, SLC5A1

## LDL Remodeling
Genes: APOB, APOF, CETP, LPA, MTTP, P4HB

## LRR FLII-interacting Protein 1 (LRRFIP1) Activates Type I IFN Production
Genes: CREBBP, CTNNB1, EP300, IRF3, LRRFIP1

## LTC4-CYSLTR Mediated IL4 Production
Genes: CYSLTR1, CYSLTR2, DPEP1, DPEP2, GGT1, GGT5

## Tachykinin Receptors Bind Tachykinins
Genes: TAC1, TAC3, TACR1, TACR2, TACR3

## Lectin Pathway Of Complement Activation
Genes: COLEC10, COLEC11, FCN1, FCN2, FCN3, MASP1, MASP2, MBL2

## Leukotriene Receptors
Genes: CYSLTR1, CYSLTR2, GPR17, LTB4R, LTB4R2

## Ligand-receptor Interactions
Genes: BOC, CDON, DHH, GAS1, HHIP, IHH, PTCH1, SHH

## Linoleic Acid (LA) Metabolism
Genes: ABCD1, ACSL1, ELOVL1, ELOVL2, ELOVL3, ELOVL5, FADS1, FADS2

## Lipid Particle Organization
Genes: CIDEA, CIDEC, FITM1, FITM2, HILPDA, HSD17B13

## Loss Of Function Of FBXW7 In Cancer And NOTCH1 Signaling
Genes: CUL1, FBXW7, NOTCH1, RBX1, SKP1

## Loss Of Function Of SMAD2 3 In Cancer
Genes: SMAD2, SMAD3, SMAD4, TGFB1, TGFBR1, TGFBR2, ZFYVE9

## Loss Of Function Of TGFBR1 In Cancer
Genes: FKBP1A, SMAD2, SMAD3, TGFB1, TGFBR1, TGFBR2, ZFYVE9

## Loss Of MECP2 Binding Ability To The NCoR SMRT Complex
Genes: GPS2, HDAC3, MECP2, NCOR1, NCOR2, TBL1X, TBL1XR1

## Sensory Perception Of Salty Taste
Genes: CALHM1, CALHM3, SCNN1A, SCNN1B, SCNN1D, SCNN1G

## MECP2 Regulates Transcription Factors
Genes: CREB1, MECP2, MEF2C, PPARG, RBFOX1

## MECP2 Regulates Transcription Of Neuronal Ligands
Genes: BDNF, CREB1, CRH, DLL1, HDAC1, MECP2, SIN3A, SST

## MET Receptor Activation
Genes: HGF, HGFAC, HPN, MET, SPINT1, SPINT2

## MET Activates PI3K AKT Signaling
Genes: GAB1, GRB2, HGF, MET, PIK3CA, PIK3R1

## MET Activates PTPN11
Genes: GAB1, GRB2, HGF, MET, PTPN11

## MET Interacts With TNS Proteins
Genes: HGF, ITGB1, MET, TNS3, TNS4

## Maple Syrup Urine Disease
Genes: BCKDHA, BCKDHB, DBT, DLD, PPM1K

## Maturation Of Protein E 9683683
Genes: E, RPS27A, UBA52, UBB, UBC

## Maturation Of Protein E 9694493
Genes: E, RPS27A, UBA52, UBB, UBC

## Maturation Of Spike Protein 9683686
Genes: CANX, GANAB, MGAT1, MOGS, PRKCSH, S

## Melanin Biosynthesis
Genes: DCT, OCA2, SLC45A2, TYR, TYRP1

